PDGFRA
Homo sapiens, Harmonizome dataset Pathway Commons Protein-Protein Interactions

platelet-derived growth factor receptor, alpha polypeptide. This gene encodes a cell surface tyrosine kinase receptor for members of the platelet-derived growth factor family. These growth factors are mitogens for cells of mesenchymal origin. The identity of the growth factor bound to a receptor monomer determines whether the functional receptor is a homodimer or a heterodimer, composed of both platelet-derived growth factor receptor alpha and beta polypeptides. Studies suggest that this gene plays a role in organ development, wound healing, and tumor progression. Mutations in this gene have been associated with idiopathic hypereosinophilic syndrome, somatic and familial gastrointestinal stromal tumors, and a variety of other cancers. [provided by RefSeq, Mar 2012] (NCBI Entrez Gene Database, 5156)

Link: http://www.ncbi.nlm.nih.gov/gene/5156
Set type: interacting protein
Association: protein-protein associations from low-throughput or high-throughput protein-protein interaction data
Measurement: association by data aggregation

Genes (149):
- ABI1 (abl interactor 1)
- ABI2 (abl interactor 2)
- AKT1 (AKT serine/threonine kinase 1)
- AKT2 (AKT serine/threonine kinase 2)
- AKT3 (AKT serine/threonine kinase 3)
- BAIAP2 (BAR/IMD domain containing adaptor protein 2)
- BCR (BCR activator of RhoGEF and GTPase)
- BRK1 (BRICK1 subunit of SCAR/WAVE actin nucleating complex)
- BTK (Bruton tyrosine kinase)
- CAV1 (caveolin 1)
- CAV3 (caveolin 3)
- CBL (Cbl proto-oncogene)
- CD247 (CD247 molecule)
- CD28 (CD28 molecule)
- CD3G (CD3 gamma subunit of T-cell receptor complex)
- CD80 (CD80 molecule)
- CD86 (CD86 molecule)
- CEP43 (centrosomal protein 43)
- CNTRL (centriolin)
- CPSF6 (cleavage and polyadenylation specific factor 6)
- CRK (CRK proto-oncogene, adaptor protein)
- CRKL (CRK like proto-oncogene, adaptor protein)
- CUX1 (cut like homeobox 1)
- CYFIP2 (cytoplasmic FMR1 interacting protein 2)
- FBXO25 (F-box protein 25)
- FCGR1A (Fc gamma receptor Ia)
- FCGR2A (Fc gamma receptor IIa)
- FCGR3A (Fc gamma receptor IIIa)
- FGF1 (fibroblast growth factor 1)
- FGF10 (fibroblast growth factor 10)
- FGF16 (fibroblast growth factor 16)
- FGF17 (fibroblast growth factor 17)
- FGF18 (fibroblast growth factor 18)
- FGF19 (fibroblast growth factor 19)
- FGF2 (fibroblast growth factor 2)
- FGF20 (fibroblast growth factor 20)
- FGF22 (fibroblast growth factor 22)
- FGF23 (fibroblast growth factor 23)
- FGF3 (fibroblast growth factor 3)
- FGF4 (fibroblast growth factor 4)
- FGF5 (fibroblast growth factor 5)
- FGF6 (fibroblast growth factor 6)
- FGF7 (fibroblast growth factor 7)
- FGF8 (fibroblast growth factor 8)
- FGF9 (fibroblast growth factor 9)
- FGFR1 (fibroblast growth factor receptor 1)
- FGFR1OP2 (FGFR1 oncogene partner 2)
- FGFR2 (fibroblast growth factor receptor 2)
- FGFR3 (fibroblast growth factor receptor 3)
- FGFR4 (fibroblast growth factor receptor 4)
- FYN (FYN proto-oncogene, Src family tyrosine kinase)
- GAB1 (GRB2 associated binding protein 1)
- GAB2 (GRB2 associated binding protein 2)
- GRAP (GRB2 related adaptor protein)
- GRAP2 (GRB2 related adaptor protein 2)
- GRB14 (growth factor receptor bound protein 14)
- GRB2 (growth factor receptor bound protein 2)
- HRAS (HRas proto-oncogene, GTPase)
- IGHG1 (immunoglobulin heavy constant gamma 1 (G1m marker))
- IGHG2 (immunoglobulin heavy constant gamma 2 (G2m marker))
- IGHG3 (immunoglobulin heavy constant gamma 3 (G3m marker))
- IGHG4 (immunoglobulin heavy constant gamma 4 (G4m marker))
- IGKC (immunoglobulin kappa constant)
- IGKV1-5 (immunoglobulin kappa variable 1-5)
- IGKV4-1 (immunoglobulin kappa variable 4-1)
- IGLC1 (immunoglobulin lambda constant 1)
- IGLC2 (immunoglobulin lambda constant 2)
- IGLC3 (immunoglobulin lambda constant 3 (Kern-Oz+ marker))
- IGLC6 (immunoglobulin lambda constant 6)
- ITGAV (integrin subunit alpha V)
- ITGB3 (integrin subunit beta 3)
- ITK (IL2 inducible T cell kinase)
- JAK1 (Janus kinase 1)
- JAK2 (Janus kinase 2)
- JAK3 (Janus kinase 3)
- KIT (KIT proto-oncogene, receptor tyrosine kinase)
- KL (klotho)
- KLB (klotho beta)
- KRAS (KRas proto-oncogene, GTPase)
- LAT (linker for activation of T cells)
- LAT2 (linker for activation of T cells family member 2)
- LCK (LCK proto-oncogene, Src family tyrosine kinase)
- LCP2 (lymphocyte cytosolic protein 2)
- LRRFIP1 (LRR binding FLII interacting protein 1)
- MYO18A (myosin XVIIIA)
- NCK1 (NCK adaptor protein 1)
- NCK2 (NCK adaptor protein 2)
- NCKAP1 (NCK associated protein 1)
- NHERF1 (NHERF family PDZ scaffold protein 1)
- NRAS (NRAS proto-oncogene, GTPase)
- PDGFA (platelet derived growth factor subunit A)
- PDGFB (platelet derived growth factor subunit B)
- PDGFC (platelet derived growth factor C)
- PDGFRB (platelet derived growth factor receptor beta)
- PDPK1 (3-phosphoinositide dependent protein kinase 1)
- PIK3C2A (phosphatidylinositol-4-phosphate 3-kinase catalytic subunit type 2 alpha)
- PIK3C2B (phosphatidylinositol-4-phosphate 3-kinase catalytic subunit type 2 beta)
- PIK3C3 (phosphatidylinositol 3-kinase catalytic subunit type 3)
- PIK3CA (phosphatidylinositol-4,5-bisphosphate 3-kinase catalytic subunit alpha)
- PIK3CB (phosphatidylinositol-4,5-bisphosphate 3-kinase catalytic subunit beta)
- PIK3CD (phosphatidylinositol-4,5-bisphosphate 3-kinase catalytic subunit delta)
- PIK3CG (phosphatidylinositol-4,5-bisphosphate 3-kinase catalytic subunit gamma)
- PIK3R1 (phosphoinositide-3-kinase regulatory subunit 1)
- PIK3R2 (phosphoinositide-3-kinase regulatory subunit 2)
- PIK3R3 (phosphoinositide-3-kinase regulatory subunit 3)
- PIK3R5 (phosphoinositide-3-kinase regulatory subunit 5)
- PKM (pyruvate kinase M1/2)
- PLCG1 (phospholipase C gamma 1)
- PLCG2 (phospholipase C gamma 2)
- PTEN (phosphatase and tensin homolog)
- PTPN11 (protein tyrosine phosphatase non-receptor type 11)
- RAC1 (Rac family small GTPase 1)
- RAPGEF1 (Rap guanine nucleotide exchange factor 1)
- RASA1 (RAS p21 protein activator 1)
- RASA2 (RAS p21 protein activator 2)
- RASA4 (RAS p21 protein activator 4)
- RASA4B (RAS p21 protein activator 4B)
- RHOA (ras homolog family member A)
- SHB (SH2 domain containing adaptor protein B)
- SHC1 (SHC adaptor protein 1)
- SHC2 (SHC adaptor protein 2)
- SHC3 (SHC adaptor protein 3)
- SHF (Src homology 2 domain containing F)
- SNX2 (sorting nexin 2)
- SNX4 (sorting nexin 4)
- SNX6 (sorting nexin 6)
- SOS1 (SOS Ras/Rac guanine nucleotide exchange factor 1)
- SOS2 (SOS Ras/Rho guanine nucleotide exchange factor 2)
- SRC (SRC proto-oncogene, non-receptor tyrosine kinase)
- SRPK1 (SRSF protein kinase 1)
- STAT1 (signal transducer and activator of transcription 1)
- STAT3 (signal transducer and activator of transcription 3)
- STAT5A (signal transducer and activator of transcription 5A)
- STAT5B (signal transducer and activator of transcription 5B)
- SYK (spleen associated tyrosine kinase)
- TEC (tec protein tyrosine kinase)
- TGFBR2 (transforming growth factor beta receptor 2)
- TRIM24 (tripartite motif containing 24)
- TXK (TXK tyrosine kinase)
- UBC (ubiquitin C)
- ULBP2 (UL16 binding protein 2)
- VAV1 (vav guanine nucleotide exchange factor 1)
- VAV2 (vav guanine nucleotide exchange factor 2)
- VAV3 (vav guanine nucleotide exchange factor 3)
- VEGFA (vascular endothelial growth factor A)
- WASF1 (WASP family member 1)
- WASF2 (WASP family member 2)
- WASF3 (WASP family member 3)
- ZMYM2 (zinc finger MYM-type containing 2)
